Organism: Homo sapiens
Source: miEAA, NPInter mature

microRNAs (48):
- hsa-miR-302f
- hsa-miR-601
- hsa-miR-302e
- hsa-miR-520e-3p
- hsa-miR-1272
- hsa-miR-3180-3p
- hsa-miR-302c-3p
- hsa-miR-421
- hsa-miR-373-3p
- hsa-miR-616-3p
- hsa-miR-486-3p
- hsa-miR-548d-3p
- hsa-miR-548g-3p
- hsa-miR-3123
- hsa-miR-199a-3p
- hsa-miR-1202
- hsa-miR-573
- hsa-miR-3129-5p
- hsa-miR-222-3p
- hsa-miR-520d-3p
- hsa-miR-302a-3p
- hsa-miR-656-3p
- hsa-miR-199b-3p
- hsa-miR-934
- hsa-miR-520c-3p
- hsa-miR-302b-3p
- hsa-miR-520a-3p
- hsa-miR-143-3p
- hsa-miR-374b-3p
- hsa-miR-449c-3p
- hsa-miR-221-3p
- hsa-miR-548n
- hsa-miR-520b-3p
- hsa-miR-340-3p
- hsa-miR-409-3p
- hsa-miR-3149
- hsa-miR-649
- hsa-miR-372-3p
- hsa-miR-302d-3p
- hsa-miR-188-3p
- hsa-miR-3117-3p
- hsa-miR-600
- hsa-miR-488-3p
- hsa-miR-7-1-3p
- hsa-miR-554
- hsa-miR-7-2-3p
- hsa-miR-142-3p
- hsa-miR-548p

microRNA set: ZFP30
